Set: ribosome
Species: Saccharomyces cerevisiae
Database: YeastEnrichr library Cellular Component AutoRIF
Set type: genes linked to the term through PubMed papers that mention both

Genes (104):
- ACT1 (actin)
- ARX1 (putative hydrolase)
- BUD23 (18S rRNA (guanine1575-N7)-methyltransferase)
- CDC33 (translation initiation factor eIF4E)
- CDC48 (AAA family ATPase CDC48)
- COX1 (cytochrome c oxidase subunit 1)
- CRM1 (exportin CRM1)
- DCP2 (decapping enzyme complex catalytic subunit)
- DED1 (DEAD-box ATP-dependent RNA helicase DED1)
- DHH1 (DExD/H-box ATP-dependent RNA helicase DHH1)
- DHR2 (RNA helicase)
- DIS3 (exosome catalytic subunit DIS3)
- DOM34 (ribosome dissociation factor DOM34)
- EBP2 (Ebp2p)
- ERB1 (ribosome biogenesis protein ERB1)
- FUN12 (translation initiation factor eIF5B)
- GCN2 (serine/threonine-protein kinase GCN2)
- GCN4 (amino acid starvation-responsive transcription factor GCN4)
- GET3 (guanine nucleotide exchange factor GET3)
- GET4 (protein GET4)
- GIS2 (mRNA-binding translational activator GIS2)
- GTR1 (Rag GTPase GTR1)
- HBS1 (ribosome dissociation factor GTPase HBS1)
- HMO1 (Hmo1p)
- HOG1 (mitogen-activated protein kinase HOG1)
- HSC82 (Hsp90 family chaperone HSC82)
- HSF1 (stress-responsive transcription factor HSF1)
- HSP104 (chaperone ATPase HSP104)
- HSP82 (Hsp90 family chaperone HSP82)
- HYP2 (translation elongation factor eIF-5A)
- IFH1 (Ifh1p)
- LSG1 (ribosome biogenesis GTPase LSG1)
- LTV1 (ribosome biogenesis protein LTV1)
- MBA1 (Mba1p)
- MBF1 (multiprotein-bridging factor 1)
- MOT2 (CCR4-NOT core ubiquitin-protein ligase subunit MOT2)
- MRT4 (ribosome assembly factor MRT4)
- MTR4 (ATP-dependent RNA helicase MTR4)
- NAM7 (ATP-dependent RNA helicase NAM7)
- NMD2 (Nmd2p)
- NMD3 (ribosome-binding protein NMD3)
- NOB1 (rRNA-binding endoribonuclease)
- NOG2 (putative GTPase NOG2)
- NOP1 (rRNA methyltransferase NOP1)
- NOP4 (mRNA-binding ribosome biosynthesis protein NOP4)
- NOP53 (Nop53p)
- NOP56 (snoRNP complex protein NOP56)
- NOP58 (RNA-processing protein NOP58)
- NSA1 (ribosome biosynthesis protein NSA1)
- OLI1 (F0 ATP synthase subunit c)
- PAB1 (polyadenylate-binding protein)
- PBP1 (Pbp1p)
- PKC1 (protein kinase C)
- PNO1 (Pno1p)
- PUF3 (mRNA-binding protein PUF3)
- REA1 (AAA family ATPase midasin)
- REH1 (Reh1p)
- REI1 (Rei1p)
- RIO1 (protein kinase RIO1)
- RIO2 (protein kinase RIO2)
- RKR1 (ubiquitin-protein ligase RKR1)
- RLI1 (Fe-S cluster-binding ribosome biosynthesis protein)
- RLP7 (Rlp7p)
- RPC53 (DNA-directed RNA polymerase III subunit C53)
- RPF2 (rRNA-binding ribosome biosynthesis protein RPF2)
- RPL25 (60S ribosomal protein uL23 RPL25)
- RPL3 (60S ribosomal protein uL3 RPL3)
- RPL5 (60S ribosomal protein uL18 RPL5)
- RPS26A (40S ribosomal protein eS26 RPS26A)
- RPS3 (40S ribosomal protein uS3 RPS3)
- RPS5 (40S ribosomal protein uS7 RPS5)
- RQC1 (Rqc1p)
- RQC2 (Rqc2p)
- RRP6 (exosome nuclease subunit RRP6)
- RSA4 (Rsa4p)
- SCH9 (serine/threonine protein kinase SCH9)
- SCP160 (Scp160p)
- SDO1 (guanine nucleotide exchange factor SDO1)
- SEC61 (translocon subunit SEC61)
- SEC66 (Sec63 complex subunit SEC66)
- SFP1 (zinc-coordinating transcription factor SFP1)
- SKI2 (SKI complex RNA helicase subunit SKI2)
- SKI7 (Ski7p)
- SSZ1 (ribosome-associated complex protein SSZ1)
- SUP35 (translation termination factor GTPase eRF3)
- SUP45 (translation termination factor eRF1)
- TBF1 (Tbf1p)
- TEF1 (translation elongation factor EF-1 alpha)
- TEF2 (translation elongation factor EF-1 alpha)
- TIF1 (translation initiation factor eIF4A)
- TIF2 (translation initiation factor eIF4A)
- TIF6 (translation initiation factor 6)
- TOR1 (phosphatidylinositol kinase-related protein kinase TOR1)
- TSR1 (small subunit rRNA maturation protein TSR1)
- TYS1 (tyrosine--tRNA ligase TYS1)
- UBI4 (ubiquitin)
- UBP3 (mRNA-binding ubiquitin-specific protease UBP3)
- UPF3 (Upf3p)
- XRN1 (chromatin-binding exonuclease XRN1)
- YAR1 (Yar1p)
- YDJ1 (type I HSP40 co-chaperone YDJ1)
- YDR365W-B (gag-pol fusion protein)
- YEF3 (translation elongation factor EF-3)
- ZUO1 (zuotin)
